# CAMK2 family (CAMK2)

Organism: Homo sapiens
Source: HGNC gene groups

References: PMID:39631163.

Members (4):
- CAMK2D (calcium/calmodulin dependent protein kinase II delta)
- CAMK2A (calcium/calmodulin dependent protein kinase II alpha)
- CAMK2G (calcium/calmodulin dependent protein kinase II gamma)
- CAMK2B (calcium/calmodulin dependent protein kinase II beta)

Identifier: HGNC group 3539
Parent terms: subgroup of CAMK kinase families
